Set: PMC5547956 F7
Species: Homo sapiens
Database: Enrichr library PFOCR Pathways 2023
Study: PMC5547956
Set type: genes read from a pathway figure of a published paper
Resource: https://pfocr.wikipathways.org/

Genes (18):
FAS EGFR ECSIT MAX DAXX TNF NGF JUN GRB2 EGF CD14 FLNA BDNF TRAF2 TRAF6 SRF ATF2 GCK
